Set: cyclic nucleotide-dependent protein kinase activity
Species: Homo sapiens
Database: Harmonizome dataset GO Molecular Function Annotations 2025
Description: Catalysis of the reaction: ATP + a protein = ADP + a phosphoprotein. This reaction requires the presence of a cyclic nucleotide. (Gene Ontology, GO_0004690)
Link: http://amigo.geneontology.org/amigo/term/GO:0004690
Set type: molecular function
Association: gene-molecular function associations from curated gene annotations
Measurement: association by literature curation

Genes (8):
PRKACG, PRKAG1, PRKCA, PRKAA1, PRKG2, PRKG1, PRKX, PRKACB
